Organism: Danio rerio
Source: ZFIN single-gene phenotypes, by affected structure or process
Aspect: zebrafish anatomy

Genes whose perturbation gives this phenotype (71):
- abhd12 (abhydrolase domain containing 12, lysophospholipase): (patchy) WT + MO3-abhd12 ZDB-PUB-161129-6
- agrn (agrin): (decreased size) WT + MO2-agrn ZDB-PUB-080311-10; (apoptotic) WT + MO2-agrn ZDB-PUB-080311-10; (decreased size) knu3Tg + MO2-agrn ZDB-PUB-080311-10; 2 more
- alcama (activated leukocyte cell adhesion molecule a): (morphology) WT + MO1-alcama + MO1-tp53 ZDB-PUB-090106-20
- ankrd33aa (ankyrin repeat domain 33Aa): (degenerate) AB + MO1-ankrd33aa ZDB-PUB-200115-9
- anln (anillin, actin binding protein): (increased thickness) AB + MO2-anln ZDB-PUB-150207-5; (increased thickness) AB + MO1-anln ZDB-PUB-150207-5
- apc (APC regulator of WNT signaling pathway): (disorganized) apc<zf134/zf134> ZDB-PUB-090319-17
- arc: (cell death increased occurrence) arc<a3> (AB) ZDB-PUB-970812-14; (decreased size) arc<a3> (AB) ZDB-PUB-970812-14
- atoh7 (atonal bHLH transcription factor 7): (Muller cell decreased amount) atoh7<th241/th241> ZDB-PUB-241121-9; (decreased amount) atoh7<th241/th241> ZDB-PUB-190905-4; (decreased amount) atoh7<th241/th241> ZDB-PUB-241121-9; 3 more
- boj: (decreased thickness) boj<s307/s307> ZDB-PUB-051207-7; (quality) boj<s307> ZDB-PUB-060503-2
- cct2 (chaperonin containing TCP1, subunit 2 (beta)): (decreased distribution) cct2<zf3018/zf3018> ZDB-PUB-180223-27
- cct5 (chaperonin containing TCP1, subunit 5 (epsilon)): (disorganized) cct5<u762/u762>; rw021Tg ZDB-PUB-190220-2
- cdc42 (cell division cycle 42): (apoptotic) WT + MO1-cdc42 ZDB-PUB-150530-2
- cdh11 (cadherin 11, type 2, OB-cadherin (osteoblast)): (has fewer parts of type retinal ganglion cell) WT + MO3-cdh11 ZDB-PUB-120117-23; (decreased thickness) WT + MO3-cdh11 ZDB-PUB-120117-23; (disorganized) WT + MO3-cdh11 ZDB-PUB-120117-23; 6 more
- cdh2 (cadherin 2, type 1, N-cadherin (neuronal)): (mislocalised) cdh2<r210/r210> ZDB-PUB-030307-7
- cdh4 (cadherin 4, type 1, R-cadherin (retinal)): (compartment boundary rough) WT + MO1-cdh4 ZDB-PUB-050603-2; (decreased thickness) WT + MO1-cdh4 ZDB-PUB-050603-2; (sparse) WT + MO1-cdh4 ZDB-PUB-050603-2; 5 more
- cdh6 (cadherin 6): (morphology) WT + MO1-cdh6 ZDB-PUB-080602-8; (morphology) WT + MO3-cdh6 ZDB-PUB-080602-8
- cdk5 (cyclin dependent kinase 5): (morphology) AB + MO1-cdk5 ZDB-PUB-080902-21
- cfdp1 (chromatin remodeling protein CFDP1): (decreased amount) cfdp1<nub36/nub36> ZDB-PUB-210515-13; (decreased distribution) cfdp1<nub36/nub36> ZDB-PUB-210515-13
- chd7 (chromodomain helicase DNA binding protein 7): (decreased amount) chd7<sa19732/+> ZDB-PUB-221108-16; (disorganized) AB + MO1-chd7 ZDB-PUB-120301-9; (decreased amount) chd7<hsi3/+> ZDB-PUB-221108-16
- chsy1 (chondroitin sulfate synthase 1): (hyperplastic) WT + MO1-chsy1 + MO3-chsy1 ZDB-PUB-101209-19
- cldn3c (claudin 3c): (decreased thickness) WT + MO3-cldn3c ZDB-PUB-200901-9; (decreased thickness) WT + MO2-cldn3c ZDB-PUB-200901-9
- crim1 (cysteine rich transmembrane BMP regulator 1 (chordin-like)): (increased thickness) crim1<s4007/s4007> (EKW) ZDB-PUB-250322-1
- cybb (cytochrome b-245 beta chain): (increased width) cybb<pu22/pu22> (AB) ZDB-PUB-180530-1
- dctn1a (dynactin subunit 1a): (retinal ganglion cell increased amount) dctn1a<s309/s309>; rw021Tg (TL) ZDB-PUB-080924-4; (retinal ganglion cell increased amount) TL + MO2-dctn1a ZDB-PUB-080924-4; (retinal ganglion cell increased amount) dctn1a<s309/s309> (TL) ZDB-PUB-080924-4; 1 more
- dio3b (iodothyronine deiodinase 3b): (retinal ganglion cell decreased amount) WT + CRISPR1-dio3b ZDB-PUB-241127-31
- dzip1 (DAZ interacting zinc finger protein 1): (decreased thickness) dzip1<ts294e/ts294e> ZDB-PUB-220315-33
- exoc5 (exocyst complex component 5): (apoptotic) WT + MO1-exoc5 ZDB-PUB-150530-2
- eys (EGF-like photoreceptor maintenance factor): (decreased thickness) eys<rmc101/rmc101> (TL) ZDB-PUB-210911-6; (decreased thickness) eys<rmc9/rmc9> (TL) ZDB-PUB-210911-6
- fzd8a (frizzled class receptor 8a): (increased width) fzd8a<sdu7/sdu7> ZDB-PUB-180609-9
- gdf6a (growth differentiation factor 6a): (cell decreased amount) gdf6a<m233/m233> (AB) ZDB-PUB-101115-22
- gli1 (GLI family zinc finger 1): (absent) gli1<ts269/ts269> ZDB-PUB-120111-10
- gnl2 (G protein nucleolar 2): (immature) gnl2<bw41c/bw41c> ZDB-PUB-110524-17
- gnl3 (G protein nucleolar 3): (immature) gnl3<hu3259/hu3259> ZDB-PUB-110524-17
- hes4 (hes family bHLH transcription factor 4): (apoptotic process increased occurrence) her9<uky2/uky2> ZDB-PUB-200711-8
- igf2bp1 (insulin like growth factor 2 mRNA binding protein 1): (decreased thickness) zc7Tg + MO2-igf2bp1 + MO4-tp53 ZDB-PUB-150903-1; (decreased thickness) zc7Tg + MO2-igf2bp1 ZDB-PUB-150903-1
- il7r (interleukin 7 receptor): (decreased thickness) il7r<nku2/nku2> ZDB-PUB-180223-24
- irx1a (iroquois homeobox 1a): (hypoplastic) WT + MO4-irx1a ZDB-PUB-101108-27; (hypoplastic) sb28Tg + MO4-irx1a ZDB-PUB-101108-27
- irx2a (iroquois homeobox 2a): (hypoplastic) WT + MO2-irx2a ZDB-PUB-101108-27
- irx7 (iroquois homeobox 7): (morphology) AB + MO1-irx7 ZDB-PUB-080902-21
- kif5aa (kinesin family member 5A, a): (decreased amount) kif5aa<ic3023/ic3023> ZDB-PUB-150616-2; (decreased amount) kif5aa<ic3024/ic3024> ZDB-PUB-150616-2
- lama1 (laminin subunit alpha 1): (dispersed) lama1<tp82/tp82> ZDB-PUB-070614-12
- lamb1a (laminin subunit beta 1a): (dispersed) lamb1a<tg210/tg210> ZDB-PUB-070614-12
- lamc1 (laminin subunit gamma 1): (dispersed) lamc1<ti263a/ti263a> ZDB-PUB-070614-12
- lepa (leptin a): (decreased size) WT + MO2-lepa ZDB-PUB-120802-10
- lepr (leptin receptor): (decreased size) WT + MO1-lepr ZDB-PUB-120802-10
- lrp2a (low density lipoprotein receptor-related protein 2a): (hypotrophic) lrp2a<mw1/mw1> ZDB-PUB-110503-7; (neuron sparse) lrp2a<mw1/mw1> ZDB-PUB-110706-13; (neuron increased amount) lrp2a<mw1/mw1> ZDB-PUB-110706-13
- nrl (neural retina leucine zipper): (increased distribution) nrl<hzu16/hzu16> ZDB-PUB-220305-14
- olfm1a (olfactomedin 1a): (disorganized) WT + MO1-olfm1a ZDB-PUB-080801-19
- opa1 (OPA1 mitochondrial dynamin like GTPase): (decreased amount) WT + CRISPR5-opa1 + CRISPR6-opa1 ZDB-PUB-250410-7
- pcdh17 (protocadherin 17): (decreased size) WT + MO2-pcdh17 ZDB-PUB-120830-38; (decreased size) WT + MO1-pcdh17 ZDB-PUB-120830-38
- pdx1 (pancreatic and duodenal homeobox 1): (cell population proliferation increased process quality) pdx1<sa280/sa280> ZDB-PUB-211202-10
- prkci (protein kinase C, iota): (disorganized) knu3Tg + MO1-prkci ZDB-PUB-070210-6; (disorganized) prkci<m567/m567> ZDB-PUB-070210-6
- psmd2 (proteasome 26S subunit ubiquitin receptor, non-ATPase 2): (absent) psmd2<tju3/tju3> (TU) ZDB-PUB-190110-6
- ptch1 (patched 1): (cell increased amount) ptch1<tj222/tj222> (AB) ZDB-PUB-091023-59
- ptf1a (pancreas associated transcription factor 1a): (absent) WT + MO1-ptf1a + MO4-ptf1a ZDB-PUB-210519-6
- ran (RAN, member RAS oncogene family): (absent) ran<tju4/tju4> (TU) ZDB-PUB-190110-6; (absent) AB + MO1-ran ZDB-PUB-160213-19
- rbpja (recombination signal binding protein for immunoglobulin kappa J region a): (broken) cu2Tg; mi6Tg + MO1-rbpja ZDB-PUB-150930-5; (separated from retinal neural layer) cu2Tg; mi6Tg + MO1-rbpja ZDB-PUB-150930-5
- rp2 (RP2 activator of ARL3 GTPase): (absent) AB + MO4-rp2 ZDB-PUB-110207-17
- rtn4ip1 (reticulon 4 interacting protein 1): (absent) AB + MO1-rtn4ip1 ZDB-PUB-151125-14
- sacs (sacsin molecular chaperone): (decreased thickness) sacs<irc1/irc1> ZDB-PUB-250109-210; (apoptotic process increased occurrence) sacs<irc1/irc1> ZDB-PUB-250109-210
- six7 (SIX homeobox 7): (apoptotic process increased occurrence) WT + MO1-six7 ZDB-PUB-160409-2
- smo (smoothened, frizzled class receptor): (absent) smo<hi1640Tg/hi1640Tg> ZDB-PUB-120111-10
- srsf5a (serine and arginine rich splicing factor 5a): (disorganized) WT + MO1-srsf5a ZDB-PUB-170922-3
- ssbp1 (single-stranded DNA binding protein 1): (neuron differentiation process quality) WT + MO2-ssbp1 ZDB-PUB-190713-5
- tenm3 (teneurin transmembrane protein 3): (absent) tenm3<kg69/kg69> (EKW) ZDB-PUB-160706-11
- ush2a (Usher syndrome 2A (autosomal recessive, mild)): (absent) ush2a<hzu6/hzu6> ZDB-PUB-180923-3
- vcp (valosin containing protein): (neuron degenerate) WT + MO2-vcp ZDB-PUB-120503-23; (decayed) WT + MO2-vcp ZDB-PUB-120503-23
- vhl (von Hippel-Lindau tumor suppressor): (hyaloid vessel mislocalised) vhl<hu2117/hu2117>; y1Tg ZDB-PUB-190303-9; (has extra parts of type hyaloid vessel) vhl<hu2117/hu2117>; y1Tg ZDB-PUB-190303-9; (decreased thickness) vhl<hu2117/hu2117>; y1Tg ZDB-PUB-190303-9
- wfs1b (Wolfram syndrome 1b (wolframin)): (decreased thickness) wfs1b<sa16422/sa16422> (AB) ZDB-PUB-211019-4
- wrap73 (WD repeat containing, antisense to TP73): (cell decreased amount) WT + MO1-wrap73 ZDB-PUB-210312-6
- znf513a (zinc finger protein 513a): (decreased thickness) WT + MO1-znf513a ZDB-PUB-100830-5

Further genes annotated to more specific terms (88):
qtman, znf644a, cdk10, disp1, wfs1a, hsf1, woe, gna, slbp, pik3ca, fut8a, col4a6, rtn4b, top2b, casp9, adcy8, guca1c, pomt1, atoh8, prim1, igf1ra, boc, myoc, marcksl1a, mapk14a,
ift54, igf1rb, sec13, apobb.1, ndr2, cdk1, dagla, wdr36, rtn4a, cyfip2, robo2, ahctf1, lhx2b, aus, ptch2, pigk, brd2a, gli2a, sigmar1, epb41l5, mycbp2, casp3a, rb1, chm, brd,
egr1, dfd, med13b, slc12a5b, reln, dab1a, ext2, slc35b2, islr2, mib1, cyfip1, vldlr, extl3, chaf1b, ahi1, slit1a, pik3cd, crb2a, marcksl1b, vps4a, col4a5, csf1ra, pard3ab, park7, slc17a6b,
alcamb, fkrp, slc25a46, pard6gb, spg11, gjd2a, insm1a, cnnm4b, mmp14a, rab11fip4a, mif, mob4, ube3d

Phenotype: retinal ganglion cell layer
Layer of the retina that contains the ganglion cell bodies.
Identifier: ZFA:0000024
Synonyms: ganglion cell layer
Parent terms: is a anatomical entity; is a portion of tissue; part of retinal neural layer
Child terms with annotated genes: retinal ganglion cell (111)
